Gene set: angiotensin maturation
Species: Homo sapiens
Database: Harmonizome dataset GO Biological Process Annotations 2025
Description: The process leading to the attainment of the full functional capacity of angiotensin by conversion of renin substrate into mature angiotensin in the blood. (Gene Ontology, GO_0002003)
Link: http://amigo.geneontology.org/amigo/term/GO:0002003
Set type: biological process
Association: gene-biological process associations from curated gene annotations
Measurement: association by literature curation

Genes (8):
- CMA1 (chymase 1)
- ACE (angiotensin I converting enzyme)
- ENPEP (glutamyl aminopeptidase)
- KCTD11 (potassium channel tetramerization domain containing 11)
- CTSZ (cathepsin Z)
- CTSG (cathepsin G)
- ATP6AP2 (ATPase H+ transporting accessory protein 2)
- ACE2 (angiotensin converting enzyme 2)
